OMEPRAZOLE
Homo sapiens, Probes & Drugs

Targets (46):
- ABCB1 (ATP binding cassette subfamily B member 1): biochemical pActivity 4.04; cellular pActivity 4.75
- ABCB11 (ATP binding cassette subfamily B member 11): biochemical pActivity 4.12; cellular pActivity 4.0
- ABCG2 (ATP binding cassette subfamily G member 2 (JR blood group)): biochemical pActivity 4.75
- ADORA3 (adenosine A3 receptor): biochemical pActivity 5.54
- AHR (aryl hydrocarbon receptor): agonist
- ALDH1A1 (aldehyde dehydrogenase 1 family member A1): biochemical pActivity 4.62
- ATP1A1 (ATPase Na+/K+ transporting subunit alpha 1): biochemical pActivity 4.5
- ATP1A2 (ATPase Na+/K+ transporting subunit alpha 2): biochemical pActivity 4.5
- ATP1A3 (ATPase Na+/K+ transporting subunit alpha 3): biochemical pActivity 4.5
- ATP1A4 (ATPase Na+/K+ transporting subunit alpha 4): biochemical pActivity 4.5
- ATP1B1 (ATPase Na+/K+ transporting subunit beta 1): biochemical pActivity 4.5
- ATP1B2 (ATPase Na+/K+ transporting subunit beta 2): biochemical pActivity 4.5
- ATP1B3 (ATPase Na+/K+ transporting subunit beta 3): biochemical pActivity 4.5
- ATP4A (ATPase H+/K+ transporting subunit alpha): inhibitor; biochemical pActivity 6.3; drug target
- ATP4B (ATPase H+/K+ transporting subunit beta): inhibitor; biochemical pActivity 6.3; drug target
- BRS3 (bombesin receptor subtype 3): cellular pActivity 4.85
- CHRM1 (cholinergic receptor muscarinic 1): cellular pActivity 4.57
- CHRM2 (cholinergic receptor muscarinic 2): biochemical pActivity 4.8
- CLCN2 (chloride voltage-gated channel 2): activator
- CYP1A2 (cytochrome P450 family 1 subfamily A member 2): biochemical pActivity 4.5
- CYP2C19 (cytochrome P450 family 2 subfamily C member 19): biochemical pActivity 5.6
- CYP2C9 (cytochrome P450 family 2 subfamily C member 9): biochemical pActivity 4.35
- CYP3A4 (cytochrome P450 family 3 subfamily A member 4): biochemical pActivity 5.0
- DDAH1 (dimethylarginine dimethylaminohydrolase 1): biochemical pActivity 4.7
- DRD3 (dopamine receptor D3): biochemical pActivity 4.68
- ENGASE (endo-beta-N-acetylglucosaminidase): cellular pActivity 4.6
- FASN (fatty acid synthase): biochemical pActivity 5.0
- FBXO3 (F-box protein 3): biochemical pActivity 4.75
- FFP: biochemical pActivity 4.45
- FXYD2 (FXYD domain containing ion transport regulator 2): biochemical pActivity 4.5
- GSTO1 (glutathione S-transferase omega 1): biochemical pActivity 5.34
- HPGD (15-hydroxyprostaglandin dehydrogenase): biochemical pActivity 4.9
- HSD17B10 (hydroxysteroid 17-beta dehydrogenase 10): biochemical pActivity 4.8
- HTT (huntingtin): biochemical pActivity 4.6
- KCNH2 (potassium voltage-gated channel subfamily H member 2): biochemical pActivity 4.77
- KDM4E (lysine demethylase 4E): biochemical pActivity 4.78
- KMT2A (lysine methyltransferase 2A): biochemical pActivity 4.85
- MAPT (microtubule associated protein tau): biochemical pActivity 4.55
- MCL1 (MCL1 apoptosis regulator, BCL2 family member): biochemical pActivity 5.5
- MEN1 (menin 1): biochemical pActivity 4.85
- OPRM1 (opioid receptor mu 1): biochemical pActivity 4.92
- PKM (pyruvate kinase M1/2): biochemical pActivity 5.15
- PTGS1 (prostaglandin-endoperoxide synthase 1): biochemical pActivity 5.24
- RORC (RAR related orphan receptor C): biochemical pActivity 4.95
- UGT1A1 (UDP glucuronosyltransferase family 1 member A1): biochemical pActivity 4.25
- WDR5 (WD repeat domain 5): cellular pActivity 5.77
